LTF (lactotransferrin)
Homo sapiens, ChEA3 tissue library, adipose

Content: genes co-expressed with the factor in samples of this tissue

Co-expressed genes (300):
PRL, IL1R2, CHI3L1, GSTA1, LCN2, CAMP, HP, IL26, INSL5, OC90, CRH, ORM1, WFDC2, ORM2, CKMT1A, ISM2, C5, ELOVL3, PLAAT2, LDLRAD1, PI3, NCCRP1, PNMT, COL9A3, KRT17,
ST6GAL2, PSAPL1, AKR1B1, FGF21, SFTPD, ADAM23, SERPINB3, GJB2, CKMT1B, FRZB, TMEM72, RP11-81A1.3, GAL3ST3, CEBPE, SGPP2, ISYNA1, KRT6A, MMP23A, ADAMTS3, DUSP9, CRACD, GSDMC, SUN3, CYB561A3, SERPINB13,
S100P, IGFBP2, P3H2, MATN3, KHSRPP1, FBXO2, CCDC190, TGM3, ELN, EDN2, AKR1B10, PRSS35, MMP23B, FGG, PKIB, CYFIP2, AC104304.4, SUSD2, NID2, AXDND1, CDO1, AC010731.4, AC234582.1, CARD17P, GUCA1A,
MUC1, KLF5, GPR87, SOAT1, SOWAHB, GPR143, PLS1, CADM4, C1QL2, PLPPR4, GLDC, HES2, LBP, XXBAC-BPG248L24.12, RBM46, NOXO1, ELAVL2, GMNC, MSRB1, ICAM5, CALY, DDX43P3, RGPD4, IGFL1P1, PCDH10,
MSX2, MROH2A, PNKD, AACS, MAB21L2, SMPDL3B, PCDHA12, SPTSSA, LIMK2, OLFML2A, GAS2L1P1, NPTX2, PSD2, CPA4, PCDHB2, DGAT2, LIN28B, B4GALNT4, CD82, HLA-C, MOGAT2, RP11-208G20.2, SHROOM2, NTSR2, TRIM62,
WLS, AGXT, HMGCS2, ACTG2, SEPTIN5, COL8A2, RP11-554D14.2, CCL25, BMP1, F2RL2, GLB1, COL21A1, FMO6P, BGN, OGDHL, RP11-305A4.5, PADI3, SPINK2, PCDHA11, NOD2, CACNA1H, NR2F2, RPL32P9, CTXN1, DSC3,
RSPO3, NLRP2, TMPRSS5, FIBIN, RP11-740N7.3, HPCA, KCNK3, APLN, UNC5D, B4GALT5, DLX1, RETREG1, TMEM151A, CRAT, ASIC1, GPRIN2, TGFB2, GSTA3, MAGEL2, SIX1, NIPAL4, F12, APLP1, SULT4A1, SLC22A31,
GPC5, ARG1, LLNLR-271C9.1, DKK2, REEP2, CCNJL, MMP11, KLHL38, GPR15LG, LCNL1, PCDHGB6, IGFBP7, KCNK15, MTHFS, PLCD3, MMP15, LRRC17, RP1-186E20.1, CHRNA6, COL4A5, NKAIN4, TP53INP2, FTLP14, MLLT11, FZD2,
MAGED2, PCARE, GPR84, PRSS12, EDNRA, SLC20A2, SLC2A5, IGF2, IP6K3, ZDHHC19, GNAT3, TPD52L1, AGRN, APMAP, EFNA2, SULT1E1, RPL23AP84, CCND3P1, SERPINI1, NECTIN2, TBC1D2, SEMA3D, CDH1, AC007387.2, MEX3A,
PTGDS, GALT, ROGDI, ABCA4, ATP6V0A4, AQP5, TMEM229B, STIM1, DSG3, IDH2, TUBB2B, PI15, ETNPPL, DLX2, RARB, COL1A1, PPM1H, CXorf58, KIAA1755, TM4SF1, HMGN1P17, UGT3A2, ARHGAP23, VCL, FOXS1,
GLRX, RP11-295K3.1, CTD-2138O14.1, EPHB2, IGF2BP1, LAPTM4B, RP11-712B9.5, RPSAP44, CYB5R1, MAMDC2, PIANP, ACTA2, CYP24A1, CRTAC1, RIPK4, PRAG1, ST6GALNAC5, SLX9, ICAM4, SALL1, OBSCN-AS1, SAMD10, PIP4K2C, DEFB4B, KRT16,
CLPTM1, NPW, COL11A1, TSPAN6, OACYLP, PURG, MSLNL, GLI1, CD9, CYP21A1P, MAGED1, AGFG2, ENDOD1, THBS3, CHPF, FSTL3, GMPR, TRIM46, ACTN1, PCDHA2, TRIM9, TNS3, CERS4, SC5D, DSG1
